Organism: Homo sapiens
Source: Harmonizome dataset PFOCR Pathway Figure Associations 2024
Set type: pathway
Association: protein-pathway associations extracted from figures in published literature
Measurement: association by literature curation

Genes (17):
ALCAM, APC, CD2, CD22, CD226, CD28, CD4, CD40, CD6, CD80, CD86, CTLA4, ICOS, ITGAL, ITGB2, PTPRC, SPN

Gene list: PMC3011892__F1
Molecular characterization of Treponema denticola infection-induced bone and soft tissue transcriptional profiles. (Pathway Figure Optical Character Recognition, )
Study: PMC3011892
Link: https://pfocr.wikipathways.org/figures/PMC3011892__F1.html
